adult-onset chronic progressive external ophthalmoplegia with mitochondrial myopathy
Homo sapiens, GenCC gene-disease validity submissions

Identifier: MONDO:0018002

Genes (2):
- RNASEH1 (ribonuclease H1): supportive (autosomal dominant, Orphanet) PMID:26094573
- RRM2B (ribonucleotide reductase regulatory TP53 inducible subunit M2B): supportive (autosomal dominant, Orphanet) PMID:23107649
